Organism: Saccharomyces cerevisiae S288C
Source: Saccharomyces Genome Database phenotype annotations

Genes whose perturbation gives this phenotype (1):
- JEN1 (monocarboxylate/H+ symporter): null, classical genetics PMID:20861301

Phenotype: chemical compound accumulation: decreased (hydrogenselenite)
Parent terms: is a chemical compound accumulation: decreased
